increased protein kinase activity
Schizosaccharomyces pombe, PomBase single-locus phenotype annotations

A molecular function phenotype in which the observed rate of a protein kinase activity is increased.

Identifier: FYPO:0002700
Parent terms: is a increased catalytic activity; is a abnormal protein kinase activity
Child terms with annotated genes: increased protein kinase activity during mitotic interphase (1); increased protein kinase activity during mitosis (1)

Genes whose perturbation gives this phenotype (29):
- sid2 (serine/threonine protein kinase (NDR family) Sid2): sid2-250 (amino_acid_mutation, Not assayed or wild type, Enzyme assay data) PMID:17317928
- nda3 (beta-1 tubulin): nda3-KM311 (amino_acid_mutation, Not assayed or wild type, Enzyme assay data) PMID:2665944
- hhp2 (serine/threonine protein kinase (CK1 family) Hhp2): hhp2-4A (amino_acid_mutation, Not assayed or wild type, cell growth assay) PMID:41354344; hhp2-1-295 (partial_amino_acid_deletion, Not assayed or wild type, Enzyme assay data) PMID:29742018
- hhp1 (serine/threonine protein kinase (CK1 family) Hhp1): hhp1-1-296 (partial_amino_acid_deletion, Not assayed or wild type, Enzyme assay data) PMID:29742018
- cgs1 (cAMP-dependent protein kinase regulatory subunit Cgs1): cgs1delta (deletion, reporter gene assay) PMID:31562247
- skb5 (Shk1 kinase-binding protein 5): skb5+ (wild_type, Overexpression, Enzyme assay data) PMID:10593886
- spp1 (DNA primase catalytic subunit Spp1): spp1-14 (unknown, Not assayed or wild type, Enzyme assay data) PMID:11160827; spp1-4 (unknown, Not assayed or wild type, Enzyme assay data) PMID:11160827; spp1-21 (unknown, Not assayed or wild type, Enzyme assay data) PMID:11160827
- psk1 (serine/threonine protein kinase S6K family Psk1): psk1-T415E (amino_acid_mutation, Not assayed or wild type, Other) PMID:22976295
- cds1 (replication checkpoint kinase cds1): cds1+ (wild_type, Overexpression, Enzyme assay data) PMID:16618806; cds1-R64A,N107A (amino_acid_mutation, Overexpression, Enzyme assay data) PMID:16618806; cds1-T8A,T11A (amino_acid_mutation, Overexpression, Enzyme assay data) PMID:16618806
- tor1 (TORC2 serine/threonine protein kinase Tor1): tor1-T1972A (amino_acid_mutation, Not assayed or wild type, Enzyme assay data) PMID:24247430; tor1-I1816T (amino_acid_mutation, Not assayed or wild type, Enzyme assay data) PMID:24247430
- sds22 (serine/threonine protein phosphatase PP1 regulatory subunit Sds22): sds22-140-6 (partial_amino_acid_deletion, Not assayed or wild type, Enzyme assay data) PMID:15335873
- cki1 (serine/threonine protein kinase (CK1 family) Cki1): cki1delta298-446 (partial_amino_acid_deletion, Not assayed or wild type, Enzyme assay data) PMID:8125945; cki1-delta348-446 (partial_amino_acid_deletion, Not assayed or wild type, Enzyme assay data) PMID:8125945
- cdc6 (DNA-directed DNA polymerase delta Cdc6): cdc6-ts (unknown, Not assayed or wild type, Western blot assay) PMID:14739927
- tor2 (TORC1 serine/threonine protein kinase Tor2): tor2-E2221K (amino_acid_mutation, Not assayed or wild type, Western blot assay) PMID:20144990
- rho1 (Rho family GTPase Rho1): rho1+ (wild_type, Overexpression, Western blot assay) PMID:24498240; rho1-G15V (amino_acid_mutation, Overexpression, Western blot assay) PMID:24498240
- cdc2 (cyclin-dependent protein kinase Cdk1/Cdc2): cdc2+ (wild_type, Overexpression, Co-immunoprecipitation experiment) PMID:2038306
- mor2 (morphogenesis protein Mor2): mor2-786 (nucleotide_mutation, Not assayed or wild type, Enzyme assay data) PMID:17317928
- wis1 (mitogen-activated protein kinase kinase Wis1): wis1-DD (amino_acid_mutation, Not assayed or wild type, Enzyme assay data) PMID:10398679
- orb6 (serine/threonine protein kinase Orb6): orb6-25 (unknown, Not assayed or wild type, Enzyme assay data) PMID:17317928
- gad8 (serine/threonine protein kinase (AGC family) Gad8): gad8-K263C (amino_acid_mutation, Not assayed or wild type, Western blot assay) PMID:33137119; gad8-K259R (amino_acid_mutation, Not assayed or wild type, Enzyme assay data) PMID:24247430
- pat1 (serine/threonine protein kinase Ran1/Pat1): ran1-K47R (amino_acid_mutation, Not assayed or wild type, Enzyme assay data) PMID:8945514
- rnc1 (RNA-binding protein Rnc1): rnc1delta (deletion, Western blot assay) PMID:31911490; rnc1(S/T6A) (amino_acid_mutation, Not assayed or wild type, Western blot assay) PMID:31911490; rnc1(m3KH) (amino_acid_mutation, Not assayed or wild type, Western blot assay) PMID:31911490
- cdc20 (DNA polymerase epsilon catalytic subunit Cdc20): cdc20-ts (unknown, Not assayed or wild type, Western blot assay) PMID:14739927
- srk1 (MAPK-activated protein kinase Srk1): srk1-T463D (amino_acid_mutation, Not assayed or wild type, Enzyme assay data) PMID:18272791
- cmk1 (calcium/calmodulin-dependent protein kinase Cmk1): cmk1-T192D (amino_acid_mutation, Not assayed or wild type, Enzyme assay data) PMID:10617667
- pol1 (DNA-directed DNA polymerase alpha catalytic subunit POL1): swi7-ts (unknown, Not assayed or wild type, Western blot assay) PMID:14739927
- cdc13 (G2/M B-type cyclin Cdc13): cdc13-117 (amino_acid_mutation, Not assayed or wild type, Enzyme assay data) PMID:2665944
- suc1 (cyclin-dependent protein kinase regulatory subunit Suc1): suc1delta (deletion, Enzyme assay data) PMID:2665944
- pck1 (protein kinase C (PKC)-like Pck1): pck1delta (deletion, Western blot assay) PMID:24498240

Further genes annotated to more specific terms (1):
- cut12 (protein Cut12)
